Cell type: Regulatory T(Treg) cell, Kidney
Species: Mus musculus
Database: CellMarker 2.0
Cell Ontology: CL:0000815
Papers: Representation and relative abundance of cell-type selective markers in whole-kidney RNA-Seq data. Kidney international 2019 (PMID 30826016) | CD153/CD30 signaling promotes age-dependent tertiary lymphoid tissue expansion and kidney injury. The Journal of clinical investigation 2021 (PMID 34813503)
Tissue: Kidney
Condition: normal

Marker genes (3):
- Foxp3 (forkhead box P3): experiment (PMID 30826016, 34813503)
- Il2ra (interleukin 2 receptor, alpha chain): experiment (PMID 34813503)
- Cd4 (CD4 antigen): experiment (PMID 30826016)
